Organism: Homo sapiens
Source: miEAA, NPInter mature

microRNAs (8):
- hsa-miR-216a-3p
- hsa-miR-22-3p
- hsa-miR-371a-3p
- hsa-miR-382-5p
- hsa-miR-6835-3p
- hsa-miR-708-3p
- hsa-miR-760
- hsa-miR-877-3p

microRNA set: RNF219-AS1
